Organism: Gallus gallus
Source: Gene Ontology annotations
Aspect: biological process
Evidence codes: IDA direct assay

Genes annotated directly (1):
- SERPINB10B (serpin peptidase inhibitor, clade B (ovalbumin), member 10 B): involved in, IDA PMID:1729133

GO term: nucleate erythrocyte maturation
A developmental process, independent of morphogenetic (shape) change, that is required for a nucleate erythrocyte to attain its fully functional state. A nucleate erythrocyte is an erythrocyte with a nucleus.
Identifier: GO:0043362
Synonyms: nucleate RBC maturation; nucleate red blood cell maturation
Parent terms: is a erythrocyte maturation; part of nucleate erythrocyte development
